GO term: histone H2AR3 methyltransferase activity
Species: Macaca mulatta
Database: Gene Ontology annotations
Description: Catalysis of the reaction: S-adenosyl-L-methionine + (histone H2A)-arginine (position 3) = S-adenosyl-L-homocysteine + (histone H2A)-N-methyl-arginine (position 3). This reaction is the addition of a methyl group to the arginine residue at position 3 of histone H2A.
Identifier: GO:0070612
Synonyms: histone H2AR3 arginine methyltransferase activity; histone methylase activity (H2A-R3 specific); histone methyltransferase activity (H2A-R3 specific); histone-arginine N-methyltransferase activity (H2A-R3 specific); histone-H2AR3 methyltransferase activity
Parent terms: is a protein-arginine N-methyltransferase activity; is a histone H2A methyltransferase activity
Aspect: molecular function
Evidence codes: IEA electronic annotation

Genes annotated directly (1):
- PRMT6 (protein arginine methyltransferase 6): enables, IEA
